Set: hsa-miR-4737
Species: Homo sapiens
Database: Enrichr library TargetScan microRNA 2017
Set type: predicted targets of a microRNA
Resource: http://www.targetscan.org/

Genes (463):
ENTREP1, CTIF, CPLX2, MAVS, SSH1, DOK7, TBC1D9B, FBXL7, PLXND1, ATP7B, UBR1, SV2A, TXNDC12, CLEC10A, FOSL2, SULF2, AGPAT3, SEPTIN9, DUSP3, FSTL4, CABLES1, ZNF518B, MET, RREB1, LINC00598,
WDR5, KIAA0930, OLIG2, PTPN3, SECTM1, ABHD17C, C2orf68, ISY1-RAB43, IFNAR2, LPAR1, CLSTN1, PNMA8B, LHX2, TSC1, CTPS1, GLYCTK, IVD, HEG1, WDR35, ADPRH, ELAVL3, SUSD6, ANKMY1, MYLK4, PPP2R1B,
KCNK2, SARNP, NCS1, WWOX, MBP, KCTD5, CD247, NFAT5, TRAPPC6A, ATP8A2, FJX1, MRPL35, EMILIN1, RGL2, BTBD9, ZCCHC24, NAA60, CDK14, TECPR2, SOBP, CHLSN, LYST, CEP350, METTL8, AFDN,
EPAS1, BCL11B, MXD4, RHOF, KAT6B, C10orf105, C17orf67, TBL1X, RASSF4, BEND4, INPPL1, CYP1A2, ZNF148, DAZAP2, SPATA12, MIDN, UNKL, COMMD1, KCNAB3, SEC61A1, B3GNT6, CKMT1A, SCRT1, LYRM7, KLHL18,
NHLH1, ATG2B, CACNA1D, ISL2, WDFY2, SKI, CAMK2A, MYOD1, BTN3A1, PEG3, TOB2, ARHGEF37, PPP1R3B, ZNF629, FOXK1, ZNF700, PPP2R5C, MEAK7, MN1, TIPE1, PSD3, MAGIX, EVC, CRIP2, CIDEC,
HOXD13, GCK, SPPL2B, APLN, BNC2, CLN8, COL6A2, TBC1D14, CD8B, GDNF, CDKN2A, ICAM1, ATP11A, TMEM74, IRF9, FTO, PPIL2, KLHDC7B, BICD2, MTRF1L, CLEC17A, ZDHHC3, CHTF18, LY9, DIO2,
XYLB, BRD9, ZHX3, TRIOBP, CBY1, TMEM164, GABBR2, ADAMTS18, CHID1, MDM4, TBCD, SHANK2, SZT2, MDM2, CFAP418, PLXNA2, ADIRF, HNF1A, RGMA, IL17REL, MAP7D3, CHST3, SNAPC2, PRELP, PMM2,
DEAF1, DLGAP2, ACTR1A, PSD2, TLX1, PPFIA3, GPC1, SYN2, PATE3, SARS1, IQSEC1, TVP23C, SESN2, RASGEF1A, GRB2, PICK1, PITX1, RAP1A, HIC2, AKAP13, TSPAN11, LYNX1, AK1, SPPL3, TNN,
FMN1, DDN, MEFV, GPR156, CACUL1, ANKRD23, SP140L, PLEKHG4B, SMPD3, TANC2, TEF, KCTD15, TSSK6, MGAT5B, OPRL1, ERV3-1, B4GALT2, SLC44A1, ZNF195, YAP1, CYB5D1, MAU2, CREB3L3, CXCR5, DMTN,
C19orf73, ZNF160, FBXO44, FA2H, KIAA1549, ZC3H4, ANAPC2, FXYD3, SAYSD1, BRSK2, RHO, MAP3K14, SIN3A, OTULIN, DNAJB12, CDS2, DERA, KDM6B, ARID1B, JCHAIN, CCNE1, OTUD3, CCAR2, SPTLC2, PTGR2,
NPLOC4, CAP2, EFCC1, KLF7, ADARB2, PDXP, RASSF5, GNAO1, TOR4A, AK4, ABL1, PPP4C, UVSSA, TCF21, FGFR1, PHOX2B, SYT17, DLGAP1, FRAT1, ARHGAP33, C6, EVC2, SLC16A14, KREMEN1, P4HA3,
KMO, TMPRSS4, PAX1, MTF1, GATD1, DCANP1, GATAD2A, AP1B1, SLC66A1LP, ZIC4, ZCCHC14, KIAA0513, MXD1, KCNJ10, ZNF607, DNAJC30, NRARP, ARNT2, MAPT, SEMA4C, RBM15B, NFAM1, SLC25A30, TSR3, FBXW2,
ENPP7, C8orf82, MCPH1, TPPP, STUM, SYT15, CYYR1, RNF157, RALGPS1, OPTN, S100B, SLC26A7, ZNF589, WTIP, ALDH1L2, JAG2, NEBL, FNBP1L, MYO9B, MREG, TTYH3, SETD7, PRDM15, IFFO1, RAB43,
GPT2, ARHGEF15, ANKRD6, N4BP1, PLA2G4A, WDR72, SLC17A7, DTX2, MAP3K9, ITIH4, RNF44, SLCO3A1, LPIN3, ZSCAN2, EDN2, LBH, NISCH, ITGB3, XYLT1, GLT1D1, PRDM16, RBFA, DDX51, KCNK10, TRIM66,
SLC6A6, CAMK2N2, SLC7A8, TP53INP1, LGSN, FFAR4, TCN2, EPS8L2, GRAMD4, TXNRD3, MECP2, DVL3, ESPN, ZRANB3, EGFR, MTMR9, ERC1, RIC3, DPYSL4, MICU1, NANOS1, CALCOCO1, ITFG2, PLD5, PLXNC1,
POFUT2, PFKFB3, MAPK1, ZNF22-AS1, SART3, CCDC88C, CLBA1, UNG, EMC10, CD52, CBX7, SCN8A, CDH4, ZBTB7A, SUMO3, CMIP, PLEKHA2, KRT85, KCNA1, NUDCD3, CACNA1E, CAMKK2, SPINT2, APLP2, ZFP64,
CBX6, TESMIN, TMEM198, ZNF512B, TRIM52, SCN4B, HOXB13, TTYH1, EBNA1BP2, PDGFRB, SEPTIN5, PHOSPHO1, DNAAF8, JADE2, PTPRU, PHF20L1, TMEM40, XIAP, PDZD11, BRIP1, SNX30, PCGF3, SH3BP2, LRRC74A, RAB3D,
KLF9, ACADVL, LEMD2, ELAPOR1, ZC3H10, TMPRSS11A, AOC3, PLAC4, ZFP28, SEC31B, CBLN1, ASB15, ESPNL, EGR4, ENTPD1, CADM1, PECAM1, BLK, UHMK1, BORA, LRPAP1, NGEF, UBE2G2, MELTF, TTYH2,
MEGF6, ZNF440, MTCH1, SLC9A8, FMNL3, FAM174B, CDS1, MUC20, RNF216, PTPRN, WNT8B, KLF12, PWWP2B
